Organism: Mus musculus
Source: miEAA, NPInter mature

microRNAs (11):
- mmu-miR-186-3p
- mmu-miR-192-5p
- mmu-miR-19a-3p
- mmu-miR-19b-3p
- mmu-miR-215-5p
- mmu-miR-217-5p
- mmu-miR-338-3p
- mmu-miR-453
- mmu-miR-693-3p
- mmu-miR-883a-3p
- mmu-miR-883b-3p

microRNA set: Hnrnpl
